dihydropyrimidinase deficiency
Drosophila melanogaster, Alliance of Genome Resources disease annotations

A pyrimidine metabolic disorder characterized by a defect in the degradation of uracil and thymine resulting in elevated levels of 5,6-dihydrouracil and 5,6-dihydrothymine in urine that has material basis in homozygous or compound heterozygous mutation in the DPYS gene on chromosome 8q22.3.

Identifier: DOID:0111629
Synonyms: DIHYDROPYRIMIDINURIA; DPH deficiency; DPYSD; DPYS deficiency; DPYS-RELATED CONDITION; DPYS-RELATED DISORDERS
Parent terms: is a autosomal recessive disease; is a pyrimidine metabolic disorder
Evidence codes: IEA electronic annotation

Associated genes (1):
- CRMP (Collapsin Response Mediator Protein): implicated via orthology, IEA based on DPYS (Hsa)
